negative regulation of epithelial to mesenchymal transition
Sus scrofa, Gene Ontology annotations

Any process that decreases the rate, frequency, or extent of epithelial to mesenchymal transition. Epithelial to mesenchymal transition where an epithelial cell loses apical/basolateral polarity, severs intercellular adhesive junctions, degrades basement membrane components and becomes a migratory mesenchymal cell.

Identifier: GO:0010719
Parent terms: is a regulation of epithelial to mesenchymal transition; is a negative regulation of cell differentiation; is a negative regulation of multicellular organismal process
Regulates: negatively regulates epithelial to mesenchymal transition
Aspect: biological process
Evidence codes: IBA biological aspect of ancestor; IEA electronic annotation

Genes annotated directly (1):
- USF3 (upstream transcription factor family member 3): involved in, IBA; IEA

Genes annotated directly: involved in, IEA (24):
ADIPOR1, DAB2IP, EPHA4, FBXO11, FOXA1, FOXA2, IL17RD, LDLRAD4, MAD2L2, MARK1, NKX2-1, OVOL2, PPP2CA, SDHAF2, SFRP1, SFRP2, SPRED1, SPRED2, SPRY1, SPRY2, SPSB3, VASN, VEGFA, ZNF750
